Transcription factor: SP140L (SP140 like nuclear body protein)
Species: Homo sapiens
Database: ChEA3 tissue library, brain
Content: genes co-expressed with the factor in samples of this tissue

Co-expressed genes (300):
HCAR1, KIR3DX1, KCNMB1, TNFRSF9, GALR1, DSG3, KCNK6, GGT6, ADGRF1, LRRC74B, PRH1, CCDC38, ABCC3, RP11-112J1.3, COPS7B, PDE6A, IGHV3-64, RP3-377O6.2, KRT8P28, PPP1R10P1, ZBTB8A, OR3B1P, MCM2, IKZF3, PKD1L2,
NIBAN3, ABC7-42404400C24.1, XKR5, AMD1P4, C5AR2, CTD-2651B20.4, F2RL3, MYCBPAP, IL12RB1, SLC25A45, KCNA7, RP11-307A17.2, TRIM72, KYNUP2, LINC02898, AL365202.1, CCR2, MPHOSPH8, MLPH, SACK1F, RP11-358N4.3, SCAF11, TMEM192, MIXL1, ZNF716,
CTCFL, SLC10A2, ANKLE1, KLRD1, ATP8B3, RP11-153M7.3, EML6, CA5A, NLRP4, SPIB, GH1, CFAP97D1, TMEM236, FYB2, MRLN, PAN3, RP5-1000K24.2, CCDC122, MYOM3, CABP4, HTN1, SPATA4, KLRK1, CASP10, TRA2A,
PRRG4, FBXO48, RO60, PCDHGA8, RNF125, C1orf56, NCMAP, EFCAB3, UBL5P2, RP1-217P22.2, C1orf167, PDP2, NANOG, ZNF556, ZNF665, CNOT9, TCF23, MTX3, SLFN12L, LECT2, RP11-286N22.8, MCTP2, TNIP3, MDM4, RP11-386I23.1,
INMT, PHB1P4, UGT2A1, SPATA6L, ACKR2, SLC30A2, RDH16, RP11-217O12.1, CYP2B7P, CCL28, FCAR, SHISAL2A, SPN, IYD, STRN3, CYB561A3, CRX, RP1-296G17.3, MEFV, CA5B, SLC47A1, ERAP2, SRARP, POTEH, ZNF969P,
KCNJ5, NECTIN4, CHRM5, MRPS17P1, MCOLN3, DAAM1, CATSPERB, TOR1AIP2, TLCD2, CD209, NLRP12, LILRA2, ZNF674, ACSM2A, RNF222, ITK, TRIM73, APOBEC3G, LTBR, MX2, RP1-76C18.1, LPIN3, MOGAT3, NUDT19, AC156455.2,
POTEC, RCSD1, GTSF1, CTC-281F24.3, GFI1B, RPSAP37, GIPR, PTPN7, SEC14L6, IAH1, RP11-15G8.1, ZNF284, C6orf132, CEACAM19, INTS6, OLA1P3, PPHLN1, CCDC9B, MS4A10, TCAF2, CASP14, UGT1A1, KIAA1210, SKIDA1, CELA2A,
PCDHGA1, LDHAL6CP, EIF3I, CGAS, RTL10, RP11-153I24.5, PTGIR, APOL6, AC111200.2, TECRL, IRF1, CYSLTR1, AKR1B15, GSG1, PLA2G4D, NPFFR1, HPSE, SNX29P2, APOL1, TNFAIP8, RHEX, ZNF774, CEACAM1, TMEM105, SLIRP-OT1,
CIROZ, SIGLEC10, AC010886.2, CLLU1, TMEM40, GTF2IP7, ATP6V0D2, LRMDA, RP11-402K9.1, IARS2P1, QTRT2, HNF4A, RP11-455G16.1, CYP1A2, TCTN1, CRACR2A, USHBP1, KCNE3, BSND, PSD4, PDK1, MR1, CFAP69, SH2D3A, HES2,
TAT, GRK7, CSNK1A1, ZNF286A, GBP4, FAM110D, RP11-58E21.1, BEND2, SLC9A4, SLC5A5, ZC3H11D, RPL21P28, ATP8B1, MARCKSL1P2, PON3, RASGRP3, TRIM58, SDR42E1, CTRC, ZNG1C, OR7D2, KCNE1, COLEC11, TOGARAM2, NUCLEOLINP1,
CLEC4M, FBXO40, SUZ12, DUOX2, PARD6B, MYO3B, FGD2, TATDN1, EIF4E, MOCOS, MLANA, GADL1, TUBBP9, CDKAL1, SLC34A2, TRIM38, HSD17B2, HERC2P8, KIAA2012, GSDMA, ADH4, TASL, C4BPB, HERC2P5, PTBP2,
ALDH3B1, CDH17, MCOLN2, GALNT6, ZNF333, CLCN3P1, LYL1, SLC26A8, CCDC200, PYHIN1, ARSD, TMPRSS4, FFAR2, PRR4, FER1L5, ANKRD10, CNKSR3, THRAP3, RP11-646I6.3, ZNF121, PABPC1P11, ORC6, MDS2, WFDC1, DOCK8
